Relations of Homo sapiens OPRL1 in curated interaction databases, through Pathway Commons

OPRL1 interacts with ABCC10 (BioGRID) [PMID 33961781]; ABCC4 (BioGRID) [PMID 33961781]; ABHD17B (BioGRID) [PMID 33961781]; ACAD10 (BioGRID) [PMID 33961781]; ACSL4 (BioGRID) [PMID 33961781]; ACTB (BioGRID) [PMID 33961781]; ACTBL2 (BioGRID) [PMID 33961781]; ADCK1 (BioGRID) [PMID 33961781]; ADIPOR1 (BioGRID) [PMID 33961781]; ATL2 (BioGRID) [PMID 33961781]; ATP12A (BioGRID) [PMID 33961781]; ATP1A3 (BioGRID) [PMID 33961781]; ATP2B2 (BioGRID) [PMID 33961781]; ATP2B3 (BioGRID) [PMID 33961781]; ATP2B4 (BioGRID) [PMID 33961781]; ATP5F1A (BioGRID) [PMID 33961781]; ATP5F1B (BioGRID) [PMID 33961781]; ATP5F1C (BioGRID) [PMID 33961781]; ATP5MG (BioGRID) [PMID 33961781]; ATP5PB (BioGRID) [PMID 33961781]; ATP5PD (BioGRID) [PMID 33961781]; ATP5PO (BioGRID) [PMID 33961781]; BTAF1 (BioGRID) [PMID 33961781]; CERS2 (BioGRID) [PMID 33961781]; CERS6 (IntAct/BioGRID) [PMID 28298427, 33961781].
OPRL1 interacts with CHPT1 (BioGRID) [PMID 33961781]; CLN3 (BioGRID) [PMID 33961781]; DDX39A (BioGRID) [PMID 32393512]; DEGS1 (BioGRID) [PMID 33961781]; DNAJC30 (IntAct/BioGRID) [PMID 28298427]; DYM (BioGRID) [PMID 33961781]; ENPP4 (BioGRID) [PMID 33961781]; FADS1 (BioGRID) [PMID 33961781]; FAM241A (BioGRID) [PMID 33961781]; GNA14 (HPRD) [PMID 9862775]; GPRASP1 (BIND/IntAct/BioGRID) [PMID 15086532]; HACD2 (BioGRID) [PMID 33961781]; HLA-C (IntAct/BioGRID) [PMID 28298427]; HNRNPL (BioGRID) [PMID 28611215]; INTS1 (BioGRID) [PMID 33961781]; KNTC1 (BioGRID) [PMID 33961781]; LMBRD2 (BioGRID) [PMID 33961781]; LPCAT3 (BioGRID) [PMID 33961781]; LPGAT1 (BioGRID) [PMID 33961781]; METAP2 (BioGRID) [PMID 33961781]; METTL15 (BioGRID) [PMID 33961781]; MFSD12 (BioGRID) [PMID 33961781]; MFSD8 (BioGRID) [PMID 33961781]; MGAT4B (BioGRID) [PMID 33961781]; MT-ATP8 (BioGRID) [PMID 33961781].
OPRL1 interacts with MTFP1 (BioGRID) [PMID 33961781]; MTX1 (BioGRID) [PMID 33961781]; NAV1 (BioGRID) [PMID 33961781]; NDUFB3 (BioGRID) [PMID 33961781]; NDUFB5 (BioGRID) [PMID 33961781]; OMA1 (BioGRID) [PMID 33961781]; OPRM1 (BioGRID) [PMID 15748148]; ORMDL2 (BioGRID) [PMID 33961781]; P2RX4 (BioGRID) [PMID 33961781]; PDS5B (BioGRID) [PMID 33961781]; PDXDC1 (BioGRID) [PMID 33961781]; PEX16 (BioGRID) [PMID 33961781]; PGAP4 (BioGRID) [PMID 33961781]; PLLP (IntAct/BioGRID) [PMID 28298427]; PNOC (BioGRID/HPRD) [PMID 10692489, 11097863]; POTEKP (BioGRID) [PMID 33961781]; PTDSS2 (BioGRID) [PMID 33961781]; RAB39B (BioGRID) [PMID 33961781]; RGS19 (HPRD) [PMID 11090272]; RINT1 (BioGRID) [PMID 33961781]; RTL8C (BioGRID) [PMID 33961781]; SLC19A2 (BioGRID) [PMID 33961781]; SLC20A2 (BioGRID) [PMID 33961781]; SLC25A14 (BioGRID) [PMID 33961781]; SLC25A24 (BioGRID) [PMID 33961781].
OPRL1 interacts with SLC25A30 (BioGRID) [PMID 33961781]; SLC31A2 (IntAct/BioGRID) [PMID 28298427]; SLC33A1 (BioGRID) [PMID 33961781]; SLC35B2 (BioGRID) [PMID 33961781]; SLC35F2 (BioGRID) [PMID 33961781]; SLC9A1 (BioGRID) [PMID 33961781]; SPPL3 (BioGRID) [PMID 33961781]; ST3GAL2 (BioGRID) [PMID 33961781]; STARD3 (BioGRID) [PMID 33961781]; THADA (BioGRID) [PMID 33961781]; TLCD4 (BioGRID) [PMID 33961781]; TM9SF1 (BioGRID) [PMID 33961781]; TM9SF3 (BioGRID) [PMID 33961781]; TMEM126B (BioGRID) [PMID 33961781]; TMEM164 (BioGRID) [PMID 33961781]; TMEM186 (BioGRID) [PMID 33961781]; TNFRSF10B (BioGRID) [PMID 33961781]; TRAPPC2 (BioGRID) [PMID 33961781]; TRAPPC2B (BioGRID) [PMID 33961781]; TSPAN3 (BioGRID) [PMID 33961781]; TTK (BioGRID) [PMID 33961781]; TUBA1C (BioGRID) [PMID 33961781]; TUBA4A (BioGRID) [PMID 33961781]; TUBB8 (BioGRID) [PMID 33961781]; TUBGCP4 (BioGRID) [PMID 33961781].
OPRL1 interacts with WDFY3 (BioGRID) [PMID 33961781].